# peroxisome

Organism: Nakaseomyces glabratus CBS 138
Source: Gene Ontology annotations
Aspect: cellular component
Evidence codes: IDA direct assay; IEA electronic annotation; ISO sequence orthology

A small organelle enclosed by a single membrane, and found in most eukaryotic cells. Contains peroxidases and other enzymes involved in a variety of metabolic processes including free radical detoxification, lipid catabolism and biosynthesis, and hydrogen peroxide metabolism.

Genes annotated directly (10):
- CAGL0A03740g: located in, IEA
- CTA1 (catalase A): located in, IDA PMID:19811500
- PEX1 (AAA family ATPase peroxin 1): located in, ISO PMID:16978390; IEA
- PEX14 (Pex14p): located in, IEA
- PEX21 (Pex21p): located in, ISO PMID:16978390
- PEX23: located in, ISO PMID:16978390
- PEX4 (E2 ubiquitin-protein ligase peroxin 4): located in, ISO PMID:16978390
- PEX5 (Pex5p): located in, ISO PMID:16978390
- PEX6 (AAA family ATPase peroxin 6): located in, ISO PMID:16978390
- PEX7 (Pex7p): located in, ISO PMID:16978390

Further genes annotated to more specific terms (12):
PEX25, PEX8, PEX2, PEX19, PEX10, PEX13, CAGL0L10736g, CAGL0H04455g, PEX11, PEX29, PEX17, PEX3

Identifier: GO:0005777
Parent terms: is a microbody
Child terms with annotated genes: peroxisomal membrane (14)
